Organism: Homo sapiens
Source: miEAA, NPInter precursor

microRNAs (1):
- hsa-mir-320a

microRNA set: TBC1D14
